# Camurati-Engelmann disease

Organism: Rattus norvegicus
Source: Alliance of Genome Resources disease annotations
Evidence codes: IEA electronic annotation

An osteosclerosis characterized by the cortical thickening of the diaphyses of the long bones.

Associated genes (1):
- Mitf (melanocyte inducing transcription factor): implicated via orthology, IEA based on Mitf (Mmu)

Further genes annotated to more specific terms (2):
- Tgfb1 (transforming growth factor, beta 1)
- Tgfb2 (transforming growth factor, beta 2)

Identifier: DOID:4997
Synonyms: CAEND; Camurati-Engelmann syndrome; CED; diaphyseal dysplasia; diaphyseal hyperostosis; Engelman's disease
Parent terms: is a monogenic disease; is a osteochondrodysplasia; is a osteosclerosis
Child terms with annotated genes: Camurati-Engelmann disease 1 (1); Camurati-Engelmann disease 2 (1)
